microRNA set: WASF3
Species: Homo sapiens
Database: miEAA, miRTarBase mature

microRNAs (42):
hsa-miR-1285-3p, hsa-miR-130b-5p, hsa-miR-141-5p, hsa-miR-188-5p, hsa-miR-200a-3p, hsa-miR-200b-3p, hsa-miR-218-5p, hsa-miR-302c-5p, hsa-miR-3065-5p, hsa-miR-31-5p, hsa-miR-3187-5p, hsa-miR-3199, hsa-miR-3529-3p, hsa-miR-3613-3p, hsa-miR-3671, hsa-miR-429, hsa-miR-4311, hsa-miR-4515, hsa-miR-4652-5p, hsa-miR-4668-5p, hsa-miR-4747-3p, hsa-miR-4753-3p, hsa-miR-4762-5p, hsa-miR-5088-3p, hsa-miR-5189-5p,
hsa-miR-539-5p, hsa-miR-542-5p, hsa-miR-552-5p, hsa-miR-5680, hsa-miR-607, hsa-miR-612, hsa-miR-6734-3p, hsa-miR-6777-5p, hsa-miR-6809-3p, hsa-miR-6832-3p, hsa-miR-6851-3p, hsa-miR-6860, hsa-miR-6866-3p, hsa-miR-6883-3p, hsa-miR-6889-5p, hsa-miR-8052, hsa-miR-942-5p
